# Foxk1 (forkhead box K1)

Organism: Mus musculus
Source: UniBind robust binding sites
Method: ChIP-seq peaks with a well-placed motif match, within 1000 bases of a transcription start site; from most of the collection's experiments

Genes with a site, most supported first (2807):
Gm37329, Pcmtd1, Gm15818, Eya1, Eloc, D030040B21Rik, Ly96, Mcm3, Gm20587, Lmbrd1, Phf3, Ptp4a1, Dst, Neurl3, Cnnm3, Sema4c, Unc50, Coa5, Gm16151, Gm16152, Rpl31, Cnot11, Il1r1, Gm29041, Nck2,
Tpp2, Poglut2, Bivm, Gulp1, Col3a1, ENSMUSG00000105211, Col5a2, Cavin2, Stat1, Stk17b, Ccdc150, ENSMUSG00000061863, ENSMUSG00000100309, Clk1, Orc2, Gm15834, Cflar, Mpp4, Fzd7, Sumo1, Fam117b, ENSMUSG00000103822, ENSMUSG00000103215, ENSMUSG00000100811, Gm13754,
Klf7, Creb1, Plekhm3, Lancl1, Gm28818, ENSMUSG00000094655, ENSMUSG00000094050, ENSMUSG00000093956, ENSMUSG00000093843, Aamp, Pnkd, Cnppd1, Retreg2, Dnajb2, Stk11ip, ENSMUSG00000099561, Acsl3, Utp14b, Ccl20, Pde6d, Cops7b, Gm15373, Per2, Ankmy1, Septin2,
Hdlbp, Sept2, D2hgdh, Phlpp1, Gm20753, Gm28189, Clasp1, Rnu4atac, ENSMUSG00000107722, ENSMUSG00000101386, Slc35f5, Rab3gap1, Zranb3, R3hdm1, Ubxn4, Rbbp5, 6030442K20Rik, Gm38140, Adipor1, Kdm5b, Ube2t, Csrp1, Camsap2, ENSMUSG00000097113, Gm28501,
Gm37101, Nek7, Aspm, Cfh, Ptgs2, Ptgs2os, Prg4, ENSMUSG00000096851, Swt1, Trmt1l, ENSMUSG00000100357, Dhx9, Cep350, ENSMUSG00000102833, Axdnd1, Gm37731, Mrps14, Gm24988, Rc3h1, Cenpl, Dars2, Prdx6, Tnfsf4, Mettl13, Vamp4,
ENSMUSG00000103383, Mpc2, Dcaf6, Gm16565, Pou2f1, Gm26665, Gm7626, Nos1ap, Atf6, ENSMUSG00000053925, Fcrlb, Ppox, Alyref2, ENSMUSG00000094668, Pex19, Dcaf8, Igsf8, Dusp23, Ifi204, Ifi211, Or10aa3, Cox20, ENSMUSG00000086350, Drc8, Smyd3,
Tfb2m, Cnst, Cdc42bpa, Coq8a, Tmem63a, Nvl, Cnih4, Gm37177, Disp1, Taf1a, Dusp10, 1700056E22Rik, Gm37223, Eprs1, ENSMUSG00000097261, Lyplal1, Cenpf, Angel2, Nek2, Gm38037, ENSMUSG00000094131, Gm15867, Hsd11b1, Cr1l, Rmnd1,
Dcph1, Cnksr3, Gm30906, Ust, Sash1, Gm26674, ENSMUSG00000112146, Fbxo30, Stx11, Ltv1, Aig1, Gm40604, Cited2, Heca, Ccdc28a, ENSMUSG00000096977, Mtfr2, Mir7663, LOC139637970, ENSMUSG00000112397, Gm53002, Gm15271, Enpp3, L3mbtl3, Gm47693,
Zup1, Calhm5, ENSMUSG00000046463, Marcks, Tube1, Fam229b, ENSMUSG00000065870, Snord3a, Amd1, Wasf1, Cdc40, Zbtb24, Cep57l1, Sesn1, Gm47017, Grik2, Nus1, Asf1a, Gja1, Serinc1, ENSMUSG00000091184, Ddit4, Tysnd1, Supv3l1, 4930507D05Rik,
Ddx21, Dnajc12, 1110002J07Rik, Gm26576, Jmjd1c, Ado, ENSMUSG00000112619, 4930543I11Rik, Arid5b, Cdk1, Ank3, Mrln, Bicc1, Ipmk, ENSMUSG00000112789, Gstt2, Dip2a, Col6a1, Pwp2, Hacl2, 2610008E11Rik, Wdr18, Tmem259, ENSMUSG00000095615, Sbno2,
Stk11, Abhd17a, Gm29093, Slc39a3, Zbtb7a, Cactin, BC025920, Sirt6, Gm4924, Uqcc6, Glt8d2, Appl2, Tcp11l2, Polr3b, ENSMUSG00000097309, Mterf2, Cry1, 4930486F22Rik, 1810014B01Rik, Hsp90b1, Ttc41, ENSMUSG00000092686, Nr1h4, Actr6, Bltp3b,
Tmpo, Mir7688, Gm29684, 2310039L15Rik, Gm48427, Gm33782, Btg1, Dcn, Dusp6, Rlig1, Gm36283, Csrp2, Glipr1, Tbc1d15, Thap2, Tspan8, Mdm2, Cand1, Llph, ENSMUSG00000112716, Tbk1, Gm48878, Ppm1h, Ctdsp2, Cdk4,
Os9, Mbd6, ENSMUSG00000092593, Lrp1, Stat6, ENSMUSG00000040195, ENSMUSG00000087163, Naca, Rbms2, Apon, Myl6, Rpl41, Rps26, Rab5b, Pik3ip1, Gm12592, Slc35e4, Pes1, Ap1b1, Xbp1, Ccdc117, H2az2, ENSMUSG00000086839, Purb, Gm11979,
Fbxo48, Eldr, Etaa1, ENSMUSG00000086468, Gm12022, ENSMUSG00000104244, Spred2, Slc1a4, Aftph, Peli1, Wdpcp, Mdh1, Commd1, Commd1b, ENSMUSG00000088010, Pus10, Pex13, Ppp4r3b, Rps27a, Clhc1, Gm12094, Eml6, Cimip6, Asb3, Erlec1,
Fgf18, Npm1, ENSMUSG00000085090, ENSMUSG00000064577, Mat2b, Nudcd2, Hmmr, Mir146, Slu7, Pwwp2a, Rnf145, Thg1l, Rack1, Gm25296, Irgm1, Ifi47, ENSMUSG00000082116, Zfp62, Mgat1, Mrnip, Sqstm1, Hnrnph1, Ube2b, Gm12204, ENSMUSG00000093006,
Skp1, Rad50, Mir7671, Tnip1, G3bp1, Mfap3, Fam114a2, Sh3bp5l, Zfp672, Iba57, Zfp867, Flcn, ENSMUSG00000087249, Cops3, Srebf1, Tom1l2, Drc3, Shmt1, Usp22, Gm45605, Akap10, Specc1, Gm12276, Ubb, ENSMUSG00000087120,
ENSMUSG00000085532, Elac2, Adprm, Sco1, Glp2r, ENSMUSG00000055134, Ctc1, Snord118, Gm12306, Per1, Cyb5d1, Naa38, Trp53, Tnfsf13, Polr2a, Ctdnep1, Elp5, ENSMUSG00000105100, Phf23, Arrb2, Mink1, Slc25a11, Rnf167, Spag7, ENSMUSG00000093858,
Rpl23a-ps2, Dhx33, Mnt, Srr, Smg6, Wdr81, Inpp5k, Nxn, Nek8, Tlcd1, Aldoc, Tmem97, ENSMUSG00000055072, ENSMUSG00000084969, Utp6, Ccl2, Gm17268, ENSMUSG00000064856, Ccl9, Ggnbp2, Znhit3, Bcas3, Brip1, Brip1os, Ints2,
Rnft1, Mir21a, Cltc, Dhx40, Ypel2, ENSMUSG00000095969, ENSMUSG00000088184, ENSMUSG00000098943, ENSMUSG00000105025, ENSMUSG00000099291, ENSMUSG00000104856, ENSMUSG00000098641, ENSMUSG00000104896, Supt4a, C030037D09Rik, Scpep1, Utp18, Mbtd1, Nme1, Nme1-nme2, Ankrd40, Mrpl27, Eme1, Pdk2, Spop,
Phb1, ENSMUSG00000085578, 4833417C18Rik, Hoxb7, Hoxb6, Hoxb3os, Hoxb2, Sp2, Mrpl10, Lrrc46, Mrpl45, Arhgap23, Epop, Ormdl3, Cdc6, Krtap4-25, Krt13, Eif1, Jup, Hspb9, Stat3, Ezh1, Becn1, Nbr1, Brca1,
Rdm1, ENSMUSG00000065767, ENSMUSG00000064702, Dhx8, Tmem101, Grn, Nmt1, Hexim2, Arf2, Cdc27, Tlk2, ENSMUSG00000099681, Tex2, Polg2, Cep95, Ddx5, Kpna2, 1810010H24Rik, Pitpnc1, ENSMUSG00000099630, Amz2, Wipi1, Abca8b, ENSMUSG00000085324, ENSMUSG00000020624,
Grb2, Wbp2, Acox1, Ten1, Ubald2, Prpsap1, Sec14l1, Tmc6, C1qtnf1, Ccdc40, Tbc1d16, ENSMUSG00000043993, Bahcc1, ENSMUSG00000086929, Pycr1, Csnk1d, Gm11774, Narf, Rab40b, Rab10os, 5033421B08Rik, Ttc32, Rdh14, Trib2, ENSMUSG00000097580,
Lpin1, Id2, Gm47705, Eipr1, Gm25408, Cbll1, Gm29541, Hbp1, Atxn7l1, Polr1f, Etv1, Dnajb9, Mir5627, Pnpla8, Gm47096, 3110039M20Rik, G2e3, ENSMUSG00000096349, Mettl28, Srp54a, Brms1l, Sec23a, Gm22973, Mia2, Gm527,
Mis18bp1, Rps29, ENSMUSG00000099021, ENSMUSG00000105788, ENSMUSG00000106279, Klhdc2, Sos2, ENSMUSG00000114005, Ppm1a, Mnat1, Fntb, Max, Rdh11, Rad51b, Zfyve26, Zfp36l1, Zfyve1, Psen1, Numb, Aldh6a1, Lin52, Fcf1, Arel1, Ylpm1, Tmed10,
Gm47819, Ttll5, Erg28, Sptlc2, Gtf2a1, Gm47109, Nrde2, Ttc7b, Rps6ka5, Atxn3, Lyset, Moap1, Ddx24, Serpina3h, Ccnk, Setd3, ENSMUSG00000097451, B830012L14Rik, Gm47187, Brf1, 9230104M06Rik, Zfp386, Ncapg2, D430020J02Rik, Macc1,
Akr1c14, Akr1c20, ENSMUSG00000053499, Klf6, Gm47514, Wdr37, Gm48374, Gm28155, Tbce, Gm48017, Ggps1, Arid4b, Gm26645, ENSMUSG00000097806, A530046M15Rik, Inhba, Mplkip, Sugct, Vps41, Stard3nl, Gm42683, Sfrp4, H2ac14-ps, ENSMUSG00000105238, H2bc14,
H2ac15, H2bc15, ENSMUSG00000105580, H1f5, H3c11, Zfp184, Gm11280, H2bc12, H2ac12, ENSMUSG00000104608, H4c9, H2bc11, H2ac11, ENSMUSG00000105433, Gm11333, C230035I16Rik, H4c8, Gm11335, H2ac10, ENSMUSG00000105109, H3c6, H2bc8, H2ac8, ENSMUSG00000104771, H3c4,
ENSMUSG00000105924, H4c4, H2bc6, ENSMUSG00000080741, ENSMUSG00000088030, H4c3, H3c3, H2bc3, H2ac5-ps, ENSMUSG00000106595, H1f1, H3c1, Slc17a4, BC005537, E2f3, Serpinb9, Nqo2, Ripk1, Serpinb6a, Tubb2a, Tubb2b, Gm6129, Fam50b, Prpf4b, ENSMUSG00000113170,
Gm48703, Gm29458, ENSMUSG00000114732, Riok1, Cage1, ENSMUSG00000114525, Gcnt2, ENSMUSG00000114662, Pak1ip1, A730081D07Rik, Smim13, Edn1, Ranbp9, Gm34276, Kif13a, Gm36346, Fgd3, Omd, Iars1, Spin1, Auh, Higd2a, Nop16, Rnf44, Ddx41,
ENSMUSG00000114633, Ddx46, Smad5, ENSMUSG00000098328, ENSMUSG00000098614, ENSMUSG00000098732, Naa35, Gas1, Gm48488, Gm35333, ENSMUSG00000114452, Ctla2b, Gm49392, Ctla2a, Gm49391, Zfp808, Gm47586, Ptch1, Zfp367, Gm47513, Prxl2c, Slc71a2, Zfp369, Zfp712, ENSMUSG00000114516,
Gm28557, Rsl1, Zfp595, Zfp874a, Gm38307, Zfp874b, Zfp748, 9430065F17Rik, ENSMUSG00000113909, Cep72, Lrrc14b, Rhobtb3, Arsk, Skic3, Arrdc3, ENSMUSG00000089827, Cetn3, ENSMUSG00000097793, Jmy, Aggf1, F2rl2, Gm29501, Fcho2, Tnpo1, ENSMUSG00000114282,
Mast4, Srek1, Erbin, Gm47851, Nln, Sgtb, Trappc13, Trim23, Shld3, Ppwd1, Cenpk, Adamts6, Cwc27, Srek1ip1, Kif2a, Gm48684, Zswim6, Il6st, Ndufs4, Gm47776, Nnt, ENSMUSG00000116207, Rpp14, Pxk, Pdhb,
Oxsm, Gm47794, Top2b, Nr1d2, Gng2, Anxa7, Kat6b, Gm26660, Gm32307, Gm47920, Mir3075, Tasor, Ccdc66, Itih1, Ercc6, Anxa8, Gm7778, Ghitm, Gm17173, Psmc6, Gm48912, 4933425B07Rik, Gm49319, Gm48917, Gm18811,
Wdhd1, Socs4, Gm49150, Mapk1ip1l, ENSMUSG00000114977, Dlgap5, Atg14, Gm49302, Gm49310, Pip4p1, Mettl17, Mettl3, Trdd2, Traj33, Traj32, Traj22, Traj21, Dad1, Abhd4, Haus4, Ajuba, Acin1, 1700123O20Rik, Pck2, Dcaf11,
ENSMUSG00000053588, Rnf31, Psme2, Cbln3, Khnyn, Cpap, Sap18, Mir3077, Cdadc1, Kcnrg, Rnaseh2b, Fdft1, Mtmr9, Hmbox1, Ints9, Elp3, Bnip3l, ENSMUSG00000098365, Kctd9, Cdca2, ENSMUSG00000114446, Bin3, Xpo7, Gm4251, Lpar6,
Zc3h13, Tsc22d1, Dnajc15, Mtrf1, Wbp4, 9630013A20Rik, Gm9275, Pcdh9, Pibf1, Dis3, Klf5, Fbxl3, Scel, 9330188P03Rik, Spry2, ENSMUSG00000093362, Gpr180, Mbnl2, Selenop, Rimoc1, Gm2093, Ttc33, ENSMUSG00000087532, Gm2150, Dab2,
Rictor, Lifr, Nipbl, Slc1a3, Nadk2, Rai14, 4930556M19Rik, Cdh10, ENSMUSG00000115543, Dap, Ropn1l, Gm49208, Rida, Pop1, Vps13b, Gm34150, Ncald, Gm35019, Gm22353, Ubr5, Gm49312, Gm8705, Klf10, 2310043O21Rik, Baalc,
Cthrc1, Gm49254, Eif3e, Emc2, Gm10373, Ebag9, Csmd3, Eif3h, Utp23, Rad21, ENSMUSG00000115761, ENSMUSG00000115477, ENSMUSG00000101568, Has2os, Derl1, Tbc1d31, Atad2, Ntaq1, Fbxo32, Gm15943, Tyw2, Gm7691, Trib1, Gm19510, Myc,
Pvt1, ENSMUSG00000098998, ENSMUSG00000098308, ENSMUSG00000099295, Tmem71, Tg, Trappc9, Slc45a4, Zfp623, Plec, Sharpin, Maf1, Cpsf1, Rbfox2, Myh9, Txn2, Gm36738, Lgals2, ENSMUSG00000097085, Gga1, ENSMUSG00000084864, Pdxp, Pla2g6, Maff, Gtpbp1,
Apobec3, Rpl3, ENSMUSG00000105167, Tab1, Mief1, Tnrc6b, Adsl, 8430426J06Rik, Rangap1, Aco2, Phf5a, Srebf2, Ndufa6, Poldip3, Rnu12, Siral2, ENSMUSG00000089680, Tubgcp6, Hdac10, Ppp6r2, Ncaph2, Lmf2, Chkb, ENSMUSG00000079242, Gm44502,
Abcd2, Lrrk2, Slc38a1, Slc38a2, Gm38144, Slc38a4, Rapgef3, Ccnt1, ENSMUSG00000091050, Rhebl1, ENSMUSG00000095635, Tmbim6, Bcdin3d, Gm5475, Krt80, Mir1941, Zfp740, Aaas, Gm36246, Sp1, Prr13, Pcbp2, ENSMUSG00000052414, Atf7, Gm4544,
Atp5mc2, Mir688, Calcoco1, Hoxc4, Copz1, Zfp263, Tfap4, Vasn, Ubald1, Anks3, Dnaaf8, Rogdi, Glyr1, Ubn1, Pmm2, Tmem186, Hapstr1, Dexi, Socs1, Mrtfb, Parn, Mpv17l, Pdxdc1, Prkdc, Mcm4,
Ppil2, P2rx6, Lrrc74b, ENSMUSG00000116936, AA914427, Slc25a1, ENSMUSG00000087556, Cdc45, Ufd1, Hira, Mrpl40, Klhl24, Ap2m1, Mir7680, Gm49607, Liph, Igf2bp2, Etv5, Fetub, St6gal1, BC106179, Bcl6, Gm37419, Lpp, Mir28a,
AU015336, Gm26569, ENSMUSG00000087605, ENSMUSG00000116617, Wdr53, Fbxo45, Tnk2, Umps, Gm15829, Kalrn, Wdr5b, Eaf2, Golgb1, Gm49599, 4932412D23Rik, Tigit, Ccdc80, Abhd10, Gm15638, Cd47, Bbx, Cep97, Zbtb11, ENSMUSG00000102101, Tfg,
Tbc1d23, Cmss1, Mir99ahg, Gm11146, D16Ertd472e, Gabpa, Atp5pf, Gm49226, Gm32624, Rwdd2b, Map3k7cl, Paxbp1, 4931406G06Rik, Ifnar1, Dnajc28, Son, Gart, Smim11, Rcan1, Runx1, Scaf8, 3300005D01Rik, Agpat4, Gm49959, Mrpl18,
Tcp1, BC002059, Gm6712, Lnpep, Gm50433, Zfp52, Zfp229, ENSMUSG00000098164, Zfp945, Zfp40, 9530082P21Rik, Prss22, Gm50070, Tbl3, Rps2, Snora64, Snora78, ENSMUSG00000090101, Msrb1, Hagh, Fahd1, Ift140, Cramp1, Telo2, Ciao3,
Luc7l, Atp6v0e, Gm20468, ENSMUSG00000117575, Gm26885, Pim1, Glo1, Brd4, Zfp871, ENSMUSG00000091968, Zfp799, Cyp4f13, Zfp763, Zfp101, Angptl4, Cd320, Pfdn6, Wdr46, ENSMUSG00000092512, AA388235, Slc39a7, Rxrb, Gm20427, Brd2, Rnf5,
Ppt2, Gm20460, Dxo, Whr1, Csnk2b, Gpank1, Prrc2a, Gm17705, Atp6v1g2, Nfkbil1, Gtf2h4, Mdc1, H2-T24, H2-T23, Zfp57, ENSMUSG00000092556, Cenpq, Mmut, Adgrf4, Slc25a27, Cyp39a1, Rcan2, ENSMUSG00000089849, Runx2, Mir6976,
Mea1, Klhdc3, Rpl7l1, Tbcc, Taf8, Ccnd3, Satb1, Sgo1, Ubxn6, Hdgfl2, Kdm4b, Gtf2f1, ENSMUSG00000109739, Slc25a23, Gm49862, Ppp4r1, Ralbp1, ENSMUSG00000117335, Washc1, Arhgap28, ENSMUSG00000097282, Tgif1, Lpin2, Xdh, Yipf4,
Gm31645, Ttc27, Gm50020, Crim1, ENSMUSG00000117648, ENSMUSG00000117446, Zfp36l2, Plekhh2, Ppm1b, 1110020A21Rik, Socs5, ENSMUSG00000117414, Msh2, Mettl4, 2700099C18Rik, Crem, Cul2, Mtpap, Arhgap12, ENSMUSG00000117359, Rab18, Colec12, Gm50079, Thoc1, Rock1,
Riok3, Npc1, Impact, Taf4b, 4933424G05Rik, Cdh2, Ino80c, Polr2d, Gm26533, Sft2d3, Ercc3, ENSMUSG00000097413, Nrep, Gm10549, Brd8, Kif20a, Cdc25c, ENSMUSG00000097755, Fam53c, Snhg4, Paip2, Gm50163, ENSMUSG00000100320, Cd14, Zmat2,
ENSMUSG00000065145, Gm15336, ENSMUSG00000085289, Yipf5, Gm54728, Tmed7, Eif1a, Ap3s1, Atg12, Dmxl1, Gm41724, Gm19466, Cep120, Gramd2b, ENSMUSG00000086607, Dctn4, Synpo, Rps14, Pdgfrb, ENSMUSG00000097324, Fbxo38, Spink10, Spink13, Nedd4l, Seh1l,
Gm26910, Tcf4, Dynap, Smad4, Mbd1, ENSMUSG00000076229, ENSMUSG00000117754, Smad7, Zbtb7c, ENSMUSG00000118294, Gm18978, Nfatc1, 4930445N18Rik, Zfp516, Tshz1, Zfp407, Cyb5a, Timm21, Fbxo15, Gm50404, Rttn, Mir6359, Gm50434, Mrpl21, Ighmbp2,
Ppp6r3, Kmt5b, Cdk2ap2, Rps6kb2, Clcf1, ENSMUSG00000117873, Ctsf, Sart1, ENSMUSG00000117959, Znrd2, Gm50387, ENSMUSG00000098462, Slc25a45, Cdca5, Zfpl1, Atg2a, Prdx5, Trmt112, Stip1, Cox8a, Mark2, Rtn3, Atl3, Slc3a2, ENSMUSG00000108414,
Stx5a, Mir6992, Hnrnpul2, Ttc9c, Uqcc3, Eef1g, Incenp, ENSMUSG00000118100, Fth1, Fen1, Tmem258, Lrrc10b, Ddb1, Tkfc, A430093F15Rik, Prpf19, Mrpl16, Zfp91, Lpxn, Gm44505, Gm50276, Gcnt1, Anxa1, ENSMUSG00000118047, 2410080I02Rik,
Klf9, Smarca2, Gm50425, Rcl1, Jak2, A930007I19Rik, Il33, Uhrf2, Cstf2t, Asah2, Sgms1, Gm50210, Acta2, Lipa, Pank1, Rpp30, Ankrd1, Pcgf5, Tnks2, Marchf5, Cpeb3, Kif11, Myof, Fra10ac1, Sorbs1,
Tctn3, Entpd1, Arhgap19, Frat1, Frat2, Rrp12, Pi4k2a, Slc25a28, BC037704, Cutc, Cox15, Cwf19l1, Scd1, Hif1an, Sfxn3, ENSMUSG00000117848, Oga, Ldb1, Gbf1, Actr1a, Sufu, Taf5, Neurl1a, Sh3pxd2a, Stn1,
Gm26085, ENSMUSG00000092966, Itprip, Xpnpep1, Mxi1, Smndc1, ENSMUSG00000117768, Smc3, Pdcd4, Tcf7l2, Fhip2a, B230217O12Rik, Cdnf, Msantd7, Hspa14, Prpf18, Sephs1, Camk1d, Nudt5, Cdc123, Celf2, Gm13293, Pfkfb3, Gm37975, Trdmt1,
Otud1, Pdss1, ENSMUSG00000069136, Acbd5, Yme1l1, Mastl, Il1rn, Ehmt1, Pnpla7, Mrpl41, Ndor1, Tmem203, Man1b1, Paxx, Nacc2, Brd3, Gm25541, Gm13421, Tsc1, Coq4, Trub2, Urm1, Gle1, Set, Zdhhc12,
Zer1, Spout1, Kyat1, Pomt1, ENSMUSG00000085087, Mapkap1, Cntrl, Ggta1, Mrrf, Rbm18, Gm13470, ENSMUSG00000085357, Mmadhc, Gm13483, Gm28639, Nr4a2, Acvr1, Dlx2, Scrn3, Cirsr, Atf2, Ift70b, Zdhhc5, Timm10, Slc39a13,
Cstpp1, Ambra1, Phf21a, Alkbh3os1, Gm10801, Gm10800, ENSMUSG00000085417, Hipk3, Eif3m, Dnajc24, ENSMUSG00000074981, Lgr4, Nop10, Slc12a6, ENSMUSG00000096764, Arhgap11a, Dph6, Gm13972, G630016G05Rik, ENSMUSG00000086328, ENSMUSG00000099470, Spred1, Fam98b, Gm36979, Fsip1,
Gpr176, Bmf, Rpusd2, Chp1, Exd1, Nusap1, Oip5, Gm28042, ENSMUSG00000087458, Jmjd7, Vps39, Haus2, Lrrc57, Trp53bp1, Mfap1b, Wdr76, Mfap1a, Frmd5, Ctdspl2, Mageb3, Cep152, Shc4, Gabpb1, ENSMUSG00000098024, Ncaph,
Ciao1, Tmem127, Zfp661, Bcl2l11, Zc3h6, Gm10762, Chchd5, ENSMUSG00000086831, Gm14052, Tmx4, ENSMUSG00000085640, Dstn, Gm5535, Zfp133-ps, ENSMUSG00000001768, Kiz, Xrn2, Cst3, Entpd6, Psmf1, Sox12, Tm9sf4, Asxl1, 2500004C02Rik, Pxmp4,
Ahcy, ENSMUSG00000109877, Gss, ENSMUSG00000085010, Procr, Ergic3, 6430550D23Rik, Gm14224, Epb41l1, Dlgap4, Rab5if, 5430405H02Rik, Ndrg3, Dsn1, Snhg17, Gm25129, Dhx35, Gm14221, Serinc3, 0610039K10Rik, Tomm34, Sys1, Pigt, Zmynd8, Ddx27,
Gm23201, ENSMUSG00000077698, A530013C23Rik, Gm14321, Rtf2, LOC118568483, Rae1, Stx16, Gnas, Prelid3b, Osbpl2, Tpd52l2, Zfp512b, Pcmtd2, Zc2hc1a, Zbtb10, Ca13, ENSMUSG00000048106, Cp, Gm37136, Ect2, 1700125G22Rik, Mannr, Mynn, Sec62,
ENSMUSG00000097786, Skil, Pik3ca, Ndufb5, Mrpl47, Ttc14, Dcun1d1, ENSMUSG00000085655, Zfp267, Hspa4l, Platr4, 4930577N17Rik, Mgst2, Maml3, Gm30074, Dclk1, Gm42842, Rnf13, Serp1, Eif2a, ENSMUSG00000106553, Mbnl1, Gm34240, 4931440P22Rik, Gm37685,
Rapgef2, 6430573P05Rik, Gask1b, Map9, Gatb, ENSMUSG00000085527, Sh3d19, Mrpl24, Iqgap3, Mef2d, Glmp, Arhgef2, Gm43714, Fdps, ENSMUSG00000105204, Thbs3, Flad1, Shc1, Pmvk, Hax1, Gm19710, Jtb, Chtop, S100a3, Gm42674,
Sprr1a, S100a11, Snx27, Psmb4, Selenbp1, Pip5k1a, Lysmd1, Scnm1, Prune1, Mindy1, Setdb1, Adamtsl4, Ecm1, Rprd2, Plekho1, Gm43554, Bola1, H2ac21, Gm15444, ENSMUSG00000106431, H4c14, Gm38227, H3c13, ENSMUSG00000095701, ENSMUSG00000094812,
Txnip, ENSMUSG00000087610, Polr3gl, Lix1l, Gm42679, Sike1, Dennd2c, Gm43066, Hipk1, Bcl2l15, Ptpn22, Gm42699, ENSMUSG00000104973, ENSMUSG00000084653, ENSMUSG00000105355, Dram2, Cept1, Ahcyl1, Eps8l3, Ampd2, Gnai3, Psma5, ENSMUSG00000085102, Gm43099, Sars1,
ENSMUSG00000088185, Gm43435, Gm43097, Extl2, Slc30a7, Vcam1, Cdc14a, Dbt, Sass6, Trmt13, Agl, 1700061I17Rik, Gm42664, Ptbp2, Alg14, Snora24, ENSMUSG00000104960, Alpk1, Gar1, Ostc, Lef1, Lef1os1, Gm22322, Ints12, Gstcd,
Cxxc4, ENSMUSG00000104530, Trmt10a, Mttp, Adh7, Pdlim5, Gbp3, Gbp2, Gtf2b, Pkn2, Gm43646, Lmo4, ENSMUSG00000104903, Sh3glb1, Clca3a1, Ccn1, Bcl10, Spata1, Gng5, Rpf1, Ifi44l, Gm26456, Ankrd13c, Sdcbp, Ccne2,
Virma, Tmem67, Nbn, Mms22l, ENSMUSG00000087049, Pnrc1, Akirin2, Smu1, ENSMUSG00000094959, ENSMUSG00000095871, Mir5123, Bag1, Chmp5, Dcaf12, Dctn3, Atosb, Gba2, Rgp1, Rnf38, Zcchc7, Zbtb5, 1700055D18Rik, Tomm5, Slc25a51, Xpa,
Rnf20, Abca1, ENSMUSG00000083735, ENSMUSG00000081504, Pakap, Lpar1, ENSMUSG00000073843, Pole3, 4933430I17Rik, Gm11216, Cdk5rap2, Haus6, Wincr1, Gm12607, Cdkn2a, Gm12635, ENSMUSG00000076294, Gm12681, Itgb3bp, Leprot, Pde4b, Tmem59, Tceanc2, Scp2, Coa7,
Tut4, Orc1, Prpf38a, Btf3l4, Kti12, 8030443G20Rik, Nrdc, Osbpl9, Stil, Nsun4, Mast2, Tmem69, Nasp, Tesk2, Urod, Hectd3, Dynlt4, Btbd19, Kif2c, ENSMUSG00000095676, ENSMUSG00000094405, ENSMUSG00000096280, Zfp691, Ccdc30, Foxj3,
Ppt1, Cap1, Mycbp, Rragc, Gm12905, Lsm10, Thrap3, Gm25323, Sfpq, Gjb4, Rnf19b, Bsdc1, Ptp4a2, Pef1, Pum1, Epb41, ENSMUSG00000070717, ENSMUSG00000077323, Gm28872, Rcc1, Atp5if1, Smpdl3b, Rpa2, Wasf2, Wdtc1,
Tent5b, Arid1a, Dhdds, Pdik1l, Maco1, Syf2, Srrm1, Il22ra1, Pnrc2, Hmgcl, Usp48, Gm16287, Capzb, Rcc2, Cplane2, ENSMUSG00000085395, ENSMUSG00000093180, Pramel12, Dhrs3, Zfp933, Fbxo6, Tardbp, Gm16188, Per3, Camta1,
Gm9768, Acot7, Tprg1l, Krit1, Ankib1, ENSMUSG00000105864, Cdk14, Steap2, Gm42686, Tmem243, Sema3e, Gm31752, Phtf2, Tmem60, Napepld, ENSMUSG00000106269, 5031425E22Rik, Nub1, Prkag2, ENSMUSG00000088842, Galnt11, ENSMUSG00000054116, Gm43611, Insig1, Gm43386,
Tyms, ENSMUSG00000085099, Cenpa, Agbl5, Slc5a6, Atraid, ENSMUSG00000101678, Gtf3c2, Zfp512, ENSMUSG00000106950, Slc4a1ap, Supt7l, Mir3473e, Rbks, Babam2, Gm10463, Ppp1cb, Gm43312, Gm43852, Depdc5, Ywhah, Poln, Haus3, Mxd4, Nop14,
Grk4, Gm42507, Tmem128, Bod1l, Qdpr, Lcorl, Gm10441, Rbpj, Pcdh7, Gm17977, Gm43837, Klf3, Wdr19, Ugdh, N4bp2, Tmem33, Gm40314, Gnpda2, Gm43717, Slain2, Ociad1, Scfd2, Pdgfra, Gm43101, Ppat,
Paics, Gm34648, Igfbp7, ENSMUSG00000106282, Uba6, Ythdc1, Utp3, Grsf1, Cox18, Ankrd17, Cxcl15, Gm43086, Cxcl1, Gm19619, Rchy1, Thap6, Art3, Cxcl10, Shroom3, 2010109A12Rik, Ccni, Ccng2, ENSMUSG00000094471, Mrpl1, Bmp2k,
Antxr2, Gm42759, ENSMUSG00000089809, Abraxas1, Gm43514, Slc10a6, Aff1, Gm26519, ENSMUSG00000106554, Btbd8, Gm26692, ENSMUSG00000105421, Gm43592, Evi5, Ccdc18, Tmed5, Gtpbp6, Chfr, Gm43759, Iscu, Ssh1, Myo1h, Mmab, Mvk, Ankrd13a,
Git2, 4930515G01Rik, ENSMUSG00000094377, ENSMUSG00000096243, ENSMUSG00000081282, Rplp0, Gm14508, Fbxw8, Tbx3, Ddx54, Rita1, Fam216a, Gpn3, Anapc5, Kdm2b, A930024E05Rik, Psmd9, Vps37b, Gm43661, Sbno1, ENSMUSG00000099144, Gm37415, Kmt5a, Ubc, Gm10382,
Dhx37, Gm43752, Mrps17, Nupr2, Vkorc1l1, Sbds, Tyw1, Rcc1l, B230377A18Rik, Gtf2ird2, Bcl7b, Hip1, Por, Polr2j, Orai2, Prkrip1, Cux1, Fis1, Ephb4, Pop7, 9130604C24Rik, Spacdr, Mepce, Zfp113, Cops6,
Ap4m1, Mcm7, Get4, Gpr146, Ints1, Mafk, Gm43195, Chst12, Wipi2, Tnrc18, Ccz1, ENSMUSG00000093856, Trrap, Zkscan14, Zkscan5, Gm15739, Pan3, Gm43156, Pomp, Slc46a3, 2210417A02Rik, Gm42791, 5930430L01Rik, Gm15406, Gm15411,
Hmgb1, Tex26, N4bp2l2, ENSMUSG00000106692, Stard13, Bet1, Col1a2, Gm43921, 1700019G24Rik, Gm20619, Mios, Thsd7a, Gm4876, Gm29591, St7, ENSMUSG00000098567, ENSMUSG00000098767, Ing3, Pot1a, Gcc1, Tnpo3, Zc3hc1, Klhdc10, Mir29a, Lncpint,
Exoc4, Lrguk, Slc35b4, Akr1b1, Akr1b10, Bpgm, Cald1, Tmem140, Creb3l2, Ift56, Luc7l2, Ssbp1, Gm38294, Trbv31, Gm44470, Rny3, Zfp282, Zfp212, Lrrc61, Igf2bp3, Hnrnpa2b1, Cbx3, ENSMUSG00000085412, 5730596B20Rik, Hoxa5,
Hoxa3, Gm28308, Hibadh, Tax1bp1, Gm43966, Creb5, 9130019P16Rik, Gars1, Mindy4, Avl9, Kbtbd2, ENSMUSG00000108080, Nt5c3, Vmn1r4, Abcg2, Tnip3, Mad2l1, Gng12, ENSMUSG00000053442, Gm25260, E230016M11Rik, Igkv1-117, Eif2ak3, Rmnd5a, Vamp8,
Gm20536, Tgoln1, ENSMUSG00000107440, Gm44145, Wbp1, Gm44287, Ino80b, Gm43890, Mob1a, Paip2b, Tia1, C87436, Snrnp27, Gm44417, Gm44418, Aplf, E230015B07Rik, Isy1, H1f10, Gm5577, ENSMUSG00000106591, Sec61a1, Gm44430, Abtb1, Gm15612,
ENSMUSG00000097462, Gm33201, Gm44116, Gm43953, Gm44439, Crbn, ENSMUSG00000100219, Rad18, Mtmr14, Emc3, Fancd2, Brk1, Gm43912, Vgll4, Pparg, Mbd4, Ift122, Adipor2, Wnk1, Kdm5a, Bcl2l13, Bid, M6pr, Gm5112, C1ra,
ENSMUSG00000030337, Tnfrsf1a, ENSMUSG00000101191, Ndufa9, Foxm1, Itfg2, ENSMUSG00000079295, Clec2d, 2310001H17Rik, Gm47861, Gm43914, Olr1, Tmem52b, Gabarapl1, ENSMUSG00000097675, Gm34224, ENSMUSG00000107565, Gm43982, ENSMUSG00000108196, Dusp16, Crebl2, Gpr19, 2810454H06Rik, Cdkn1b, Lockd,
Gm19434, Emp1, H4c16, Gm43969, Mgst1, Recql, Golt1b, 4930579D09Rik, Lmntd1, Ergic2, 4732416N19Rik, Tfpt, Prpf31, Leng1, Gm15929, Leng8, D030047H15Rik, Gm15873, Hspbp1, Kmt5c, Ube2s, Zfp524, Fiz1, Gm44973, U2af2,
Gm45133, Rps5, Ccdc9, Sae1, Dact3, 9330104G04Rik, Calm3, Ccdc61, Six5, Fbxo46, Opa3, Polr1g, Trappc6a, Bloc1s3, Ppp1r37, Relb, Tomm40, Lncob1, Rpl7a-ps8, Arhgef1, Cic, Dmac2, Bckdha, Exosc5, Hnrnpul1,
Gm44641, Numbl, ENSMUSG00000084974, Pld3, 2310022A10Rik, Akt2, Map3k10, Zfp607b, Sirt2, Nfkbib, Hnrnpl, Gm44702, Map4k1, Eif3k, Zfp383, Zfp82, Zfp146, Gm5113, Lin37, Rbm42, Tmem147, Tmem147os, Sbsn, Garre1, Gm44573,
Nr1h2, Vrk3, Zfp473, Akt1s1, Tbc1d17, Mir707, Ptov1, Med25, Ap2a1, Scaf1, Rras, Fcgrt, Gys1, Ruvbl2, Ftl1, ENSMUSG00000110350, Plekha4, Ppp1r15a, Sphk2, Rpl18, Tmem86a, Gm45474, Gm14377, Gas2, Ube3a,
Mir344d-1, ENSMUSG00000096893, ENSMUSG00000093019, ENSMUSG00000095292, ENSMUSG00000094304, ENSMUSG00000095154, Klf13, Gm44752, ENSMUSG00000109039, Gm44668, Ttc23, 4833412C05Rik, Igf1r, Arrdc4, ENSMUSG00000108427, Isg20, Polg, ENSMUSG00000108599, Unc45a, Gm44851, Blm, Crtc3, Wdr73, Sec11a, Ramac,
ENSMUSG00000108861, Stard5, Gm16638, Picalm, 2310010J17Rik, Dlg2, ENSMUSG00000109037, Pcf11, Kctd14, Rsf1, Aamdc, Coa4, Fam168a, Clpb, Lamtor1, Tomt, Rhog, Mrpl17, Akip1, Zfp143, ENSMUSG00000073867, Wee1, Swap70, Sbf2, ENSMUSG00000109749,
Mical2, Bmal1, Gm45614, Far1, Copb1, Vps35l, ENSMUSG00000108979, Thumpd1, Pdzd9, ENSMUSG00000108935, Eef2k, Ubfd1, Ears2, Il4ra, Spns1, Nupr1, Mapk3, Ypel3, ENSMUSG00000055323, Maz, Mylpf, Tbc1d10b, Sephs2, Gm44729, Zfp764l1,
Phkg2, Gm28198, Rnf40, Cfap119, Zfp668, Zfp646, Gm21974, Vkorc1, Kat8, Armc5, Zfp696, Sec23ip, Gm44672, Wdr11, Nsmce4a, ENSMUSG00000050066, Fuom, Echs1, Bet1l, Ric8a, Gm45785, Ifitm2, Gm45717, Rnh1, Tspan4,
Mob2, Nap1l4, Tpcn2, Insr, Retn, Gm7461, Gm6410, ENSMUSG00000108941, Mir7654, ENSMUSG00000109258, Rab20, ENSMUSG00000096957, Cars2, Ing1, Mrps31, Plat, Ap3m2, ENSMUSG00000054822, Golga7, Gm45412, Letm2, ENSMUSG00000043794, Eif4ebp1, Rnf122, Gm26978,
Rbpms, Dctn6, Dusp4, ENSMUSG00000054247, Gm38414, Dlc1, Slc7a2, B430010I23Rik, Mtus1, Pcm1, Frg1, Ing2, ENSMUSG00000074357, Cdkn2aip, Tenm3, Neil3, Spata4, ENSMUSG00000089708, Hdnr, Sap30, ENSMUSG00000109899, Clcn3, Gm16178, Palld, Lpl,
Zfp869, Atp13a1, Zfp866, Gmip, Sugp1, Mau2, Slc25a42, Ell, Isyna1, Jund, ENSMUSG00000080058, Pik3r2, ENSMUSG00000100691, Arrdc2, Mrpl34, Gtpbp3, Fam32a, Calr3, Tmem38a, Smim7, Lsm6, Noazfp, Tecr, Rfx1, C330011M18Rik,
Dcaf15, Gm26887, Zswim4, Trmt1, Calr, ENSMUSG00000087685, Gcdh, Rnaseh2a, Junb, Man2b1, Zfp791, ENSMUSG00000110386, Orc6, Mylk3, Gpt2, Dnaja2, Siah1a, ENSMUSG00000074178, N4bp1, ENSMUSG00000098434, Cnep1r1, Cyld, Aktip, Bbs2, Nup93,
Herpud1, Gm15890, Psme3ip1, Rspry1, Katnb1, Cfap20, Slc38a7, Got2, Ciao2b, Phaf1, Matcap1, ENSMUSG00000110611, Atp6v0d1, ENSMUSG00000104168, Dus2, Ddx28, Slc7a6os, Prmt7, Nfat5, Txnl4b, Dhx38, Ddx19a, Zfp1, Gabarapl2, Mon1b,
Maf, Cmc2, Cenpn, Pkd1l2, Cmip, Mbtps1, Gm45747, 6430548M08Rik, Mir7687, 1700016A09Rik, ENSMUSG00000097812, Ankrd11, 2810013P06Rik, ENSMUSG00000110498, Pard3, Gm45746, Zfp1006, Gm10722, Gm11168, Gm10720, Alkbh8, Cwf19l2, Casp4, Casp12, Mmp13,
Mmp27, Gm18160, Maml2, Fam76b, Cwc15, Kdm4d, Chordc1, Zfp26, Pin1, Icam5, Tyk2, Pde4a, Cdkn2d, Ilf3, Yipf2, Timm29, Ecsit, ENSMUSG00000110759, Bbs9, Herpud2, Gm29642, Septin7, Acad8, Thyn1, Vps26b,
Ncapd3, Gm27163, Gm27240, St3gal4, Srpra, Foxred1, ENSMUSG00000066771, ENSMUSG00000103259, Chek1, Tmem218, Msantd2, Or8n1-ps1, Vwa5a, Mir100hg, Gm48736, 4930546K05Rik, Tbcel, Rnf26, Gm26737, Gm49380, C2cd2l, Dpagt1, Ift46, Atp5mg, Ube4a,
Sidt2, Zpr1, Usp28, Fdxacb1, Cfap68, Ddx10, Exph5, Hmg20a, Neil1, Commd4, Scamp2, Ubl7, Pkm, Lrrc49, ENSMUSG00000095956, Gm5122, Tle3, ENSMUSG00000074256, Snapc5, Parp16, ENSMUSG00000095738, Clpx, Myo1e, Gm7265, Rsl24d1,
Atosa, Leo1, C920006O11Rik, LOC118567730, Slc17a5, Phip, Ibtk, ENSMUSG00000103715, Snx14, Zfp949, Gm5370, ENSMUSG00000065346, Gm16127, Nmnat3, Pik3cb, Amotl2, Uba5, Acad11, Pik3r4, Cish, Tusc2, Hyal3, Naa80, Mon1a, Ip6k1,
4930535L15Rik, Nicn1, Klhdc8b, Ccdc71, Usp19, Qars1, Qrich1, Impdh2, Pfkfb4, Gm38004, Nme6, ENSMUSG00000070282, Smarcc1, Kif9, Klhl18, Mlh1, Epm2aip1, Glb1, Tmppe, Cnot10, Oxsr1, Acvr2b, Wdr48, Gm2449, Rpsa,
ENSMUSG00000110730, Gm47122, 1110059G10Rik, Kif15, Lztfl1, Fyco1, ENSMUSG00000110834, Ppp2r3d, Gpkow, Wdr45, Gm45208, Praf2, Tfe3, Otud5, ENSMUSG00000088211, Gm6787, Tbc1d25, Xk, 1810030O07Rik, Usp9x, Fundc1, Kdm6a, Ndufb11, Rbm10, Araf,
Mir5617, Elk1, Zfp182, Dock11, Steep1, Upf3b, Cul4b, Mcts1, Stag2, Mospd1, Fmr1, ENSMUSG00000098736, Eola1, Bcap31, Abcd1, Tafazzin, Dnase1l1, Dkc1, Vbp1, Gm14748, Klhl15, Maged1, Amer1, Las1l, Eda2r,
Efnb1, Igbp1, Foxo4, Ercc6l, Hdac8, Gm14860, Uprt, 5530601H04Rik, Pbdc1, Magt1, Lpar4, Chmp1b2, Tent5d, Brwd3, 2810403D21Rik, Sh3bgrl, Cldn34c1, Tceal9, Slc25a53, Rbm41, Prps1, Tsc22d3, Psmd10, Atg4a, Gnl3l,
Phf8, Huwe1, Ribc1, Smc1a, Pir, Vegfd, Gm15261
